carbamoyl-phosphate synthase (ammonia) activity
Canis lupus familiaris, Gene Ontology annotations

Catalysis of the reaction: 2 ATP + hydrogencarbonate + NH4+ = 2 ADP + carbamoyl phosphate + 2 H+ + phosphate.

Identifier: GO:0004087
Synonyms: carbamoyl phosphate synthase (ammonia) activity
Parent terms: is a ligase activity, forming carbon-nitrogen bonds
Aspect: molecular function
Evidence codes: IEA electronic annotation

Genes annotated directly (2):
- CAD (carbamoyl-phosphate synthetase 2, aspartate transcarbamylase, and dihydroorotase): enables, IEA
- CPS1 (carbamoyl-phosphate synthase 1): enables, IEA
